# Schizandrol B

Organism: Homo sapiens
Source: DSigDB
Evidence: PubChem bioassay activity

Targets (1):
- AHR (aryl hydrocarbon receptor): AhR Potency (uM) 29.8493 uM
